Organism: Arabidopsis thaliana
Source: Gene Ontology annotations
Aspect: molecular function
Evidence codes: IBA biological aspect of ancestor; IDA direct assay; IEA electronic annotation; IGI genetic interaction; IMP mutant phenotype

Genes annotated directly (8):
- AT5G14530 (Transducin/WD40 repeat-like superfamily protein): enables, IGI with SGD:S000001501 PMID:27968983
- ATX1: enables, IDA PMID:12699618; IEA
- ATX2 (trithorax-like protein 2): enables, IMP PMID:18375658; IEA
- EFS (histone-lysine N-methyltransferase): enables, IDA PMID:16258034
- LDL1 (LSD1-like 1): enables, IMP PMID:17921315
- LDL2 (LSD1-like2): enables, IMP PMID:17921315
- SDG2 (SET domain protein 2): enables, IDA PMID:20937886; IMP PMID:31429787; IBA
- SDG25 (SET domain protein 25): enables, IEA; IBA

Further genes annotated to more specific terms (1):
- ASHH1 (SET domain group 26)

GO term: histone H3K4 methyltransferase activity
Catalysis of the reaction: S-adenosyl-L-methionine + histone H3 L-lysine (position 4) = S-adenosyl-L-homocysteine + histone H3 N6-methyl-L-lysine (position 4). This reaction is the addition of up to three methyl groups to the lysine residue at position 4 of the histone H3 protein.
Identifier: GO:0042800
Synonyms: histone H3 lysine 4-specific methyltransferase activity; histone H3K4 methylase activity; histone lysine N-methyltransferase activity (H3-K4 specific); histone methylase activity (H3-K4 specific); histone methyltransferase activity (H3-K4 specific); histone-H3K4 methyltransferase activity
Parent terms: is a protein-lysine N-methyltransferase activity; is a histone H3 methyltransferase activity
Child terms with annotated genes: histone H3K4 dimethyltransferase activity (1); histone H3K4 trimethyltransferase activity (4)
